Organism: Pseudomonas aeruginosa PAO1
Source: Gene Ontology annotations
Aspect: molecular function
Evidence codes: IBA biological aspect of ancestor; IEA electronic annotation

Genes annotated directly (1):
- rnc: enables, IEA; IBA

GO term: ribonuclease III activity
Catalysis of the endonucleolytic cleavage of RNA with 5'-phosphomonoesters and 3'-OH termini; makes two staggered cuts in both strands of dsRNA, leaving a 3' overhang of 2 nt.
Identifier: GO:0004525
Parent terms: is a RNA endonuclease activity producing 5'-phosphomonoesters, hydrolytic mechanism; is a double-stranded RNA-specific ribonuclease activity
